# GOCC_PROTEASOME_REGULATORY_PARTICLE_LID_SUBCOMPLEX

Organism: Mus musculus
Source: MSigDB 2026.2.Mm, GO cellular component

proteasome regulatory particle, lid subcomplex

Members (11):
Psmd14 Psmd12 Psmd6 Sem1 Adrm1 Psmd11 Psmd7 Adrm1b Psmd3 Psmd13 Psmd8

Exact source: GO:0008541
